Organism: Homo sapiens
Source: Harmonizome dataset HuGE Navigator Gene-Phenotype Associations
Set type: phenotype
Association: gene-phenotype associations by automated GWAS curation
Measurement: genetic association by text-mining

Genes (14):
ADRA2A, COMT, CYP2A6, DRD1, DRD2, DRD3, DRD4, DRD5, GRIN2B, HTR2A, MAOA, SLC6A3, SLC6A4, TFAP2B

Set: Impulse Control Disorders
